Organism: Homo sapiens
Source: Enrichr library Azimuth 2023
Set type: marker genes of a cell type
Resource: https://azimuth.hubmapconsortium.org/

Genes (9):
- CD160 (CD160 molecule)
- CD8A (CD8 subunit alpha)
- CD8B (CD8 subunit beta)
- FCRL6 (Fc receptor like 6)
- LGR6 (leucine rich repeat containing G protein-coupled receptor 6)
- LINC02084 (long independently transcribed non-coding RNA 2084)
- PYHIN1 (pyrin and HIN domain family member 1)
- SLAMF7 (SLAM family member 7)
- XCL2 (X-C motif chemokine ligand 2)

Gene set: Tonsil-L2-RM CD8 T
